Organism: Gallus gallus
Source: miEAA, miRBase Seed family mature

microRNAs (1):
- gga-miR-1609

microRNA set: GGCUGAG
